phosphatidylserine lysophospholipase A1 activity
Danio rerio, Gene Ontology annotations

Catalysis of the reaction: a 1-acyl-sn-glycero-3-phospho-L-serine + H2O = sn-glycero-3-phospho-L-serine + a fatty acid + H+.

Identifier: GO:0120560
Synonyms: phosphatidylserine lysophospholipase A1-type activity
Parent terms: is a lysophospholipase A1 activity
Aspect: molecular function
Evidence codes: IBA biological aspect of ancestor; IEA electronic annotation; ISS sequence or structural similarity

Genes annotated directly (2):
- abhd12 (abhydrolase domain containing 12, lysophospholipase): enables, ISS; IBA; IEA
- si:ch211-117n7.6 (si:ch211-117n7.6): enables, IBA
